Organism: Homo sapiens
Source: miEAA, NPInter mature

microRNAs (2):
hsa-miR-30e-3p hsa-miR-877-3p

microRNA set: STAU1
